GPRASP1 (Homo sapiens): relations recorded in MSigDB transcription factor motif sets

GPRASP1 has its expression controlled by PAX4; SP1.